GO term: response to methylglyoxal
Species: Candida albicans SC5314
Database: Gene Ontology annotations
Description: Any process that results in a change in state or activity of a cell or an organism (in terms of movement, secretion, enzyme production, gene expression, etc.) as a result of a methylglyoxal stimulus. Methylglyoxal is a 2-oxoaldehyde derived from propanal.
Identifier: GO:0051595
Synonyms: response to pyruvaldehyde
Parent terms: is a response to ketone
Child terms with annotated genes: cellular response to methylglyoxal (1)
Aspect: biological process
Evidence codes: IEA electronic annotation

Genes annotated directly (1):
- MRR1 (Mrr1p): acts upstream of or within, IEA

Further genes annotated to more specific terms (1):
- GLX3 (glutathione-independent methylglyoxalase)
